RP11-124N3.2
Homo sapiens, miEAA, NPInter mature

microRNAs (16):
hsa-miR-129-5p hsa-miR-136-3p hsa-miR-190a-5p hsa-miR-190b-5p hsa-miR-212-5p hsa-miR-219a-5p hsa-miR-302a-3p hsa-miR-302d-3p hsa-miR-373-3p hsa-miR-374c-5p hsa-miR-4644 hsa-miR-520d-5p hsa-miR-520f-3p hsa-miR-655-3p hsa-miR-6835-3p hsa-miR-7-2-3p
